Disease: leukodystrophy, hypomyelinating, 5
Species: Homo sapiens
Database: GenCC gene-disease validity submissions
Identifier: MONDO:0012514

Genes (1):
- HYCC1 (hyccin PI4KA lipid kinase complex subunit 1): definitive (autosomal recessive, ClinGen) PMID:16951682 PMID:17928815; strong (autosomal recessive, Labcorp Genetics (formerly Invitae)) PMID:16951682 PMID:17928815; supportive (autosomal recessive, Orphanet) PMID:16951682 PMID:20301737; definitive (autosomal recessive, G2P) PMID:16951682 PMID:17928815; 1 more
